Organism: Saccharomyces cerevisiae S288C
Source: Saccharomyces Genome Database phenotype annotations

Genes whose perturbation gives this phenotype (1):
- OPT2 (Opt2p): null, classical genetics, mostly cytosolic, as opposed to the vacuolar accumulation observed in wild type cells PMID:19767828

Phenotype: chemical compound accumulation: abnormal (spermine)
Parent terms: is a chemical compound accumulation: abnormal
